# PBMC-L2-Proliferating Natural Killer

Organism: Homo sapiens
Source: Enrichr library Azimuth 2023
Set type: marker genes of a cell type
Resource: https://azimuth.hubmapconsortium.org/

Genes (9):
- FCER1G (Fc epsilon receptor Ig)
- CD247 (CD247 molecule)
- KLRF1 (killer cell lectin like receptor F1)
- TRDC (T cell receptor delta constant)
- PCLAF (PCNA clamp associated factor)
- ASPM (assembly factor for spindle microtubules)
- TOP2A (DNA topoisomerase II alpha)
- TYMS (thymidylate synthetase)
- CLSPN (claspin)
